Cell type: Stem-cell-derived-endothelial cell, Undefined
Species: Homo sapiens
Database: CellMarker 2.0
Papers: Charting cellular identity during human in vitro β-cell differentiation. Nature 2019 (PMID 31068696)
Tissue: Undefined
Condition: normal

Marker genes (4):
- TPH1 (tryptophan hydroxylase 1): experiment (PMID 31068696)
- SLC18A1 (solute carrier family 18 member A1): experiment (PMID 31068696)
- LMX1A (LIM homeobox transcription factor 1 alpha): experiment (PMID 31068696)
- FEV (FEV transcription factor, ETS family member): experiment (PMID 31068696)
